# PMC4816531-pntd.0004570.s003.xls-LCL Vs C DOWN-Unnamed 2

Organism: Homo sapiens
Source: Enrichr library Rummagene signatures
Set type: gene sets mined from supplementary tables of open-access papers
Resource: https://rummagene.com/

Labelled down (15):
CD38, GNAQ, IL13RA1, NCCRP1, SLC16A6, SNX9, SPRED2, SPRR2A, SPRR2B, SPRR2D, SPRR2E, SPRR2F, SPRR2G, TMEM176A, TSPAN33

Study: PMC4816531
